N-1,3,4-thiadiazol-2-ylsulfamide
Homo sapiens, Probes & Drugs

Targets (5):
- CA1 (carbonic anhydrase 1): biochemical pActivity 5.13
- CA2 (carbonic anhydrase 2): biochemical pActivity 6.01
- CA4 (carbonic anhydrase 4): biochemical pActivity 5.05
- CA5A (carbonic anhydrase 5A): biochemical pActivity 4.55
- CA5B (carbonic anhydrase 5B): biochemical pActivity 4.13
